Signal transduction unspecific (ST)
Therapeutic Target Database, clinical trial target



Drugs by highest clinical status
Phase 3: Forigerimod (modulator)
Phase 1: OMN-54 (inhibitor)
